Organism: Homo sapiens
Source: ChEA3 tissue library, skin
Content: genes co-expressed with the factor in samples of this tissue

Co-expressed genes (300):
CTNNBIP1, PROM2, EPPK1, GATA3, AQP3, MIR1199, PARD6G, RAB3D, SH3BP2, SACK1C, TTC22, CD1A, TET3, LDLRAD3, BMP7, NECTIN4, KRT77, DLG2, BCL11B, CLEC2A, FGFR2, SH3RF2, PPP1R14C, AC025335.1, UBE4B,
PIK3C2B, LRATD1, BCL11A, FOXQ1, DOK4, TPRG1, DLG5, BPIFC, CD9, PERP, STK24, SLC22A3, FGFR3, MAF, GJA1, ENDOU, MAFB, GAN, HAL, FOSL2, DEFB1, GLTP, SIPA1L3, CHP2, NIPAL1,
TUFT1, GRHL2, GCH1, NHLH2, DAPL1, TNFRSF19, NEBL, CPEB2, GRIP1, MKRN1, KLK1, VANGL2, BCL6, AXIN2, LRP4, AADACL2, ZNF273, SPRY1, ANO1, ZBTB18, TANC1, C11orf71, H3-3A, TUSC1, CCL14,
TFAP2C, CLCN3, SIAH1, ID4, P2RY1, NAP1L2, HOMER2, NMNAT3, GDPD2, RORA, LONRF1, OTUD7A, XG, RAB10, KLF5, CD1E, FBXW7, PLA2G4F, LSM14A, AC079753.5, FAM135A, SLC19A2, LCE5A, RAB6A, SLC28A3,
NMU, RP11-569G9.7, FAM13C, ANKRD35, SRRM1, KLF8, KLRF2, AC002310.17, IQANK1, YTHDC1, ETV3, YTHDF1, PANK1, NCCRP1, NAB1, AFTPH, TIAM1, AC005251.3, PLA2G4D, APCDD1, MAL2, ARHGEF35, LGALSL, KIF21A, SRSF2,
RAB14, CIRBP, IL20RA, XK, KDM2B, TNFRSF13C, MPZL3, ELMOD1, MBTD1, LRRC1, BTC, ITM2B, HIPK1, PPM1B, SP8, TRIM35, PLEKHF2, PCMTD1, EGR3, PDCD4, RNF149, PPP2R2C, ZBTB43, OARD1, PREPL,
PRRG4, CSTA, BNIPL, MPP7, CCL15-CCL14, ZBTB7C, CLDN8, ANKRD46, AFF1, NPY1R, C5orf46, CMIP, SLC22A5, ADRB2, MYB, PRSS16, SULT1E1, UVSSA, MAP3K1, KLF11, MREG, JUND, GATM, EGLN1, PPP4R3A,
SLC9C1, OTUD1, HLF, ABLIM1, BTBD16, HECA, RETREG1, AC005351.1, TINCR, CH507-9B2.9, MTND5P26, PDZD2, CLPX, SLC49A4, GSTA4, LFNG, GLCCI1, PPP6C, SLC15A1, POLR2M, PLEKHA1, MTMR1, KMT2E, BRWD3, RABL2A,
ZC2HC1A, RALA, RMND5A, TRIT1, IFNLR1, WFDC5, CA13, CELSR2, CYP26B1, YTHDF2, PPP1R2, ZFAND6, SPPL3, AUTS2, SHTN1, CDC37L1, ZNF711, GIPC2, TFAP2A, VPS36, RAB11A, BCL7A, TSPAN13, NPTN, CNTNAP3B,
IRF2BPL, SERPINB13, CHPT1, GABARAPL2, AC090498.1, PPM1L, FAM153A, FAM25G, KPLCE, RAB11FIP1, PEX11B, IL33, GCA, L3MBTL4, THBD, PTK6, ISOC1, PTMA, RPL23, NEURL1B, RAB40B, ZNF418, SDR16C5, GSDMA, CLINT1,
RPL22, SS18L1, C1orf210, TMPRSS11GP, RP11-489M13.1, ELOVL7, MYCL, SORD, COBL, MYLK4, ACADL, CPEB3, P2RY14, PCF11, GLB1L3, RAPGEFL1, RPS20, WIF1, CXADR, LRIG2, RERGL, PCYT1A, NDFIP2, GID8, TP53AIP1,
SERPINA12, GAL3ST4, PSMD5, DLX5, EGLN3, AK4, DACT2, MEAF6, YPEL2, FAM153B, ARAP2, UNC93A, RALYL, H3-3B, ADTRP, ZNRF2, FEM1B, ARHGAP40, CIR1P3, MAT2B, TAF4, RPS11, DNAJB6, SPAG16, EVPL

Transcription factor: POU3F1 (POU class 3 homeobox 1)
